# outer SZ in posteroinferior (ventral) parietal cortex

Organism: Homo sapiens
Source: Harmonizome dataset Allen Brain Atlas Prenatal Human Brain Tissue Gene Expression Profiles
Set type: tissue
Association: gene-tissue associations by differential expression of gene across tissues
Measurement: gene expression by microarray

High expression (1296):
CSNK2B, HEATR6, BCKDHA, UCP2, GPN2, CTBP1-DT, NUBP1, AKT2, MPV17, BACC1, FAHD2B, RPL8, SERINC2, GABARAP, CCS, ZNRD2, LSM2, HMCES, GSTM5, RTL8A, SLC44A2, NELFE, PFN1, SLC27A1, MDK,
TMEM158, DCAF7, CNOT12, NUP93, POLR2C, XRCC1, COMMD4, SCAMP2, RBM42, TYK2, PPP1CA, TGFB1I1, EZR, SNRPA, AAAS, NCAPD2, POLG, GNG5, UBE2I, GEMIN4, KCNMB3, NEUROG1, DPP9, NR1H2, LOC440292,
XRCC6, SARS2, DDAH2, PPP2R3B, NRM, DCPS, SERPING1, ARHGAP17, CTBP2P4, RNASEH2A, LOC729088, DDX39A, PEA15, SYNGR1, BMP7, ATP10B, ELOVL1, TRIOBP, FLOT2, NLRC5, SRRT, ACTMAP, POLR2G, CLIP3, EXOSC10,
FBLN1, PPIF, PTGER4P2-CDK2AP2P2, KAT7, LZTS2, METTL25B, ELAC2, SEPTIN9, NUMA1, PRPF8, SDR39U1, CPNE1, PMF1, WDR83OS, CNTFR, LOC390705, FYN, CHD4, REC8, SLX1A, ELAPOR1, NUDT5, RPN2, GNS, KRTCAP2,
DHX16, SSRP1, HNRNPA0, PRPF31, RBM10, LRRC37A17P, MBTPS1, ABHD16A, LOC389842, MORC2, DMAC2, GSTK1, SPG7, FBXL19-AS1, MAPK7, CDCA3, CORO2B, RFXANK, FREY1, FHDC1, ATP1B2, PLAGL2, SNF8, ILK, FLII,
PPP4C, TPCN2, AKR7L, POTEM, CKB, AGO1, GAR1, CPSF1, APEX2, MCRS1, NME4, CARHSP1, PRKD2, TMED4, POU3F3, AKIRIN2, BCKDK, CCDC97, SLC3A2, HNRNPUL1, LGALS3BP, AKR7A3, GCDH, MED16, TPX2,
MAPRE1, REEP4, TMEM39B, ERCC1, OAF, RNA28S5, PRDM16-DT, DAPK2, GLB1, IGSF9, SART1, SHMT2, COG8, LINC00543, POLR2J, LOC727803, PRDX2, SUV39H1, HSD17B10, DHTKD1, OGFOD3, WASHC5, TREML2, LIG1, PKMYT1,
COG2, SYDE1, POLD1, DMAP1, KCNN3, MYT1, FHOD3, GANAB, RBM23, SNX33, SEMA4C, RTL8C, TMEM219, PDPR, EIF3I, APOM, PSME1, MEPCE, ITGB5, PDLIM7, KIF22, MRC2, MYD88, TMEM115, PDPN,
NRG1, KDM4A, NCSTN, GSTP1, CDK2AP2, HMGB3P6, BANP, PFN1P2, MED11, PLK1, WDR91, KLC1, KXD1, CDC20, TTC4, MYBL2, RPS6KB2, LOC286359, DBN1, ELAVL1, NME6, GSTM2P1, GRTP1, POLDIP3, CPXM1,
ALG2, JMJD6, GCN1, CTNNA1, SLC37A4, DNPEP, EIF3G, WDR24, METTL1, PRDX1, HASPIN, CDK4, TRIM21, FUS, RNF26, PSMD11, PENK, RRM2, PC, PSMB2, SLC25A5, ARHGEF1, RUFY1, MMP15, UNK,
GINS2, WDR18, ZNF33A, PLCB3, NCAPD3, PRR14, SLC35A4, HSPB1, CLK3, ATXN7L2, HDLBP, CWC25, DDX39B, NDUFAF3, TMBIM1, IVD, SGCB, ALDH16A1, CHST3, SERPINH1, DRG2, UBE2S, LMNB1, INO80C, OAS3,
SNRPB, SPECC1L, PCDHB5, ARFGAP1, VKORC1, COL9A2, RCC1L, ASCC2, RTKN, VPS26C, SFXN5, MTHFD1, SACK1D, TACC3, EIF3K, UBE2CP4, DDX11, PRAG1, AKR7A2, ACTN1, PLXNB2, BGLAP, GPKOW, PHRF1, KIFC1,
FGFRL1, GTSE1, MDH2, NIT1, DPF2, CELSR2, H2AX, CDK5RAP3, MBD6, PABPN1, TLCD3A, ALYREF, ZNF207, PRRC2A, CDC45, NPEPL1, PEX14, HMGB3P22, CTBP2P5, SMOC1, DNTTIP1, WDR6, WDR62, SMARCC2, NHERF1,
PLA2G6, LPCAT3, ADAT3, NHLH1, PIGO, THOP1, DVL3, GPC1, CWF19L1, CCDC93, IGDCC3, GNAI2, SRSF9, PCBP1, GLG1, CDCA5, HIRIP3, EIF1P3, SDF4, COA4, SLC15A2, KIF20A, ACTN4, STOML2, ORMDL2,
RTL5, LRRC10B, MYO10, LAS1L, CRHR1, LMNB2, RNPEPL1, FBXL12, ACSBG1, TCF3, AURKB, SORBS2, RNH1, MACROH2A1, SOX11, CD151, SLC39A4, CAPNS1, NCOA5, CCER2, CHST14, EIF2B1, SGF29, MPDU1, TSEN34,
MVB12A, PSRC1, TPM4, DTX2, CLN6, STX10, PTCD1, ALG8, HMGB3P27, ZNF557, SEC16A, NXF1, MRPL9, HUWE1, MCM2, ANGPTL2, SCRIB, PRELID3A, SLC9A4, UBE2C, MEAK7, TNFSF13, RPL13AP17, PLP2, ADAMTS7,
XPO7, H1-10, IP6K1, SEC13, LOC391334, EME1, FBXO17, PPP1R35, IRF7, DHDDS, SHB, PHYHD1, DUSP16, HS3ST1, RPS11, AATF, ITPRIPL1, CUEDC2, CFAP97D1, HNRNPD, NMT1, ORC1, COMT, PHF19, DDOST,
PARVG, L3MBTL2, CYBC1, SDF2L1, TBX1, G6PC2, DHRSX, SORD, BTBD17, STOM, POLR3C, P4HB, SPAG5, TMEM179B, MRPL38, CHRNA9, EVA1C, TEAD2, CNPY3, MTRFR, CEACAM22P, ZNF574, PSMD8, GNB1, POLR2J4,
CNTROB, BRAT1, CENPV, CRSP8P, SF3A1, DECR1, GMEB2, CD99, SNX1, POTEKP, TGFB1, THSD1, GSTT1, GPATCH3, FBXW8, TEDC1, CUX1, RMDN3, UCK2, MARVELD1, EMP3, DDR1, PRKAA1, FLT3LG, PCBP2,
EDEM2, EIF4E2, IDH2, PUF60, HES6, AIF1L, MED22, FBN2, FAM107A, TK1, LYAR, MSN, CNOT1, FANCA, CECR2, RALY, HNRNPAB, CHRDL1, DHX8, CTSZ, POLA2, CIZ1, H3C13, IQCC, TMSB4X,
PIM1, RNF114, ACTB, MIEF1, LMAN2, PPFIBP2, CSTB, LUC7L2, APPL2, SNRNP35, FNTB, TIMP1, PPT2, EPHB2, MLC1, PHLDB3, ZDHHC5, CXXC1, TBL2, BUB3, FLNB, HDAC3, FXR2, GALK1, TTC28,
LCN15, NOSIP, CDH4, ARHGEF2, NAA60, NR1H3, EFNB1, CDK5RAP2, PPIE, SPOUT1, IMPA2, PIMREG, RAD54L, XKR8, ASF1B, ROBO2, GPATCH2L, MINDY1, PPP1R17, PCNX1, ATF6, TFDP2, CD81, SNAPIN, SCNM1,
KHNYN, FAHD2A, CHST12, DIAPH1, RPL13, RER1, EEPD1, RAD23A, WRAP73, FNBP1, ZNF646, TNFRSF9, PUS7, PTTG2, OTX1, PEX10, KDELR1, CCND2, LTA4H, ATG7, RPL7A, CXCR2P1, DPYSL4, CERS2, C1QTNF6,
PDIA4, IP6K2, PLA2G3, APBA3, PLAT, SUN2, PREX1, NECTIN2, UBE3B, INPP5B, ESPL1, MGC16275, TIGD5, RFC2, NRF1, MGC70870, C8orf82, CA12, VGLL4, GLA, HAUS5, NXN, CDCA8, PLEKHG4, PRPF19,
F3, ASL, IQGAP3, VCP, SNRNP70, ZC3H18, PLAC9, PTTG1, GATAD2B, ZFAND3, KIF7, HDAC1, KIAA2013, FEN1, MXRA8, BORCS8, PGRMC2, EZH2, LRP10, LILRB1, MRPL23, RNPEP, RANBP1, SEC23B, SMG9,
CLMB, HMG20B, EIF6, KNSTRN, EMD, DUSP14, FANCG, COL6A2, SPC24, OBSL1, PLCD1, RGL2, PHACTR4, LINC01205, TBCC, CBFA2T2, LYN, RAD51, CIITA, INVS, CHAF1A, ANKRD35, EFEMP2, GADD45G, CCDC22,
WRAP53, MFAP2, ARHGEF39, MEX3C, C6orf89, ATP9B, TROAP, UNC45A, FXYD6, MNX1, FKBP8, CAPZB, MRPL16, MAPKAPK3, LOC100129034, GLIPR2, MCM5, KDELR2, FBH1, RCC2, PTTG3P, BYSL, TNFRSF1A, RHOA, MRPS16,
ECH1, PSMC3IP, FCGBP, NPC2, H1-0, COL6A1, WSCD1, FAM53B, RFT1, WASF2, SCRN2, NAGA, NKX3-2, TKFC, KRT7, AGPAT3, CDC25B, ANAPC2, LDB1, CASQ1, RPS26, ENO1, CNNM3, GALNT8, ZNF609,
TOE1, HYAL2, LRP5, INTS4, TRPT1, CKAP2L, CHIT1, MED27, SLC38A10, KIF26A, ZNF395, RECQL4, GPR31, CHAF1B, OR2A1, KRI1, C1orf35, UQCRC1, CUL1, SDE2, SLC19A1, GSTM4, VPS52, FGFR2, ZBTB45,
SORBS1, TSEN54, GTF2IRD1, SLC43A3, DDX19B, PTGDR2, SVIL, PLCE1, TOB1, COMMD1, MANF, SSX2B, CENPF, CUTA, AURKA, USP19, MEX3A, SLC6A10PB, TRRAP, NFATC3, FAF1, HYI, PYROXD2, KAT6A, CHCHD3,
PLD4, WIPF3, RNFT2, SZT2, USP21, ARL6IP4, VIM, C7orf33, UHRF1, FKBP4, LOC441722, TIMP2, TXLNA, CD9, PAAF1, ZSCAN30, PSMB7, STAT3, CHMP2A, MYL9, EFTUD2, CCDC12, EMC4, GTF3C5, GLI3,
SNCAIP, ACAA2, KIF2C, SMTN, CPT2, CDK9, CTDSP2, TXNRD2, NUP85, DOCK8-AS1, MAMDC2, BIRC5, ARHGEF5, ZSCAN9, PRPF3, METTL4, CENPM, SCRT2, TMEM43, UNC5D, CAD, ACVR2B, MXD4, EOMES, DTYMK,
CDC25C, SPATC1L, CEP131, TMED9, SOX3, AVP, LRRC75B, SCUBE2, EXT1, SEL1L3, HLA-L, NCAN, RRAS, HLA-C, ZNF526, DTD1, TRIM65, SMIM7, MKI67, GNPDA1, DNAJB1, INSM1, TMLHE, PNN, CPT1A,
DERL3, TNC, LOC643441, SNTA1, KLHL25, SRSF4, SLC39A11, PLTP, PDE6B, CANT1, ST13P4, KCNQ3, ANAPC1, DCXR, USP39, EIF3IP1, TICRR, FDXR, CD247, EDARADD, KDM2A, UBA52, IFITM3, ACTL7B, IFITM4P,
SMARCAL1, LRP8, PPIB, SRP68, QPRT, CAPG, TYMS, PRKX, SLC25A5P1, SYNRG, PRSS33, RTCB, ANKHD1-EIF4EBP3, SLC4A8, ANXA6, RAE1, QRICH1, SLC13A2, CDT1, TRMT112P6, SPECC1, UBOX5, ARHGEF19, PAXIP1, TRAIP,
FOXN4, ERLIN1, GPR39, ORAI1, HNRNPUL2, PSKH1, GTF3C2, ANP32D, H6PD, PEMT, PRKCQ, RBPJP6, GEM, HNRNPF, IRF9, SIRT2, SEMA6C, COL9A3, PKN3, DHX38, PLIN2, HOPX, SLC2A10, TTYH2, TBC1D1,
CMTM3, TRMO, OR1L4, KCTD21, PSMB6, ARHGEF40, PIGH, VCF1, CC2D1B, NFYC, CDCA2, APLP2, TRMT2B, PDLIM4, OR7E36P, EHD2, ITPRID1, SUSD3, LOC284009, ALDH18A1, LOC389033, ALG3, H2AZ2, HILPDA, TMEM184A,
PRC1, KCNJ8, ADGRG1, TTI1, IWS1, SLCO1C1, RAD54L2, GGTLC2, LOC100130331, HVCN1, ACP2, GSTZ1, SYT11, UBXN1, FN3KRP, SARDH, FOXP4, LRRC57, ACAD10, UBL7, ANG, SELENON, HEPACAM, RPP25L, E2F1,
THTPA, NUTF2, STAMBP, DDX55, QPCTL, CDK2, NUSAP1, GPS1, TPM2, TENM4, EVC2, ITGB8, TNIP1, CRTAP, PAX6, NASP, TBX18, CCNF, LOC171391, NSUN2, HACL2, EML3, SNRPD3, LOC100294391, GLI2,
NCAPH, ATP6V0E1, DENND11, PYCR1, GINS4, DISP3, RETSAT, POLE, ACADVL, RFNG, H3-3A, MSI2, CSTF1, FANCD2, RECQL5, CYTH3, KCNQ4, ZNF777, HAUS8, SGO1, FOXN3, SHKBP1, GFAP, SZRD1, INTS11,
GUCY1B2, GPC2, NOTCH2NLA, SLC2A4RG, SLC2A8, MKS1, POC1A, ABTB2, COPZ1, CCNB1, GTF2I, JRK, ELP5, URM1, CLCN7, PHB2, BCL2L14, SCARA3, SPATA19, FZD8, SAMM50, MOXD1, EXOC7, CHTF18, RPL10P1,
SLC29A4, MOB3A, FSCN1, PLIN3, FCGRT, YIPF3, NSMCE1, APEH, MFAP4, SNRPC, TMEM97, NHEJ1, CHTOP, MLXIP, PHLDA1, BORCS5, CRTC2, RPA1, ARHGEF25, EMC8, PDE9A, YJU2, ACADS, ZNF691, IFI35,
ZNF219, U2AF2, GRXCR2, PLOD3, NDUFA7, FBL, KIAA1755, MAGOH, TMEM132D, HMGB3P24, SKA3, TRAPPC9, RTF2, HMGB3P1, CCDC9, MOV10, EIF1, SDCBP, PCDHB7, TALDO1, RPL10A, MMP19, OR7E156P, CRH, ECI2,
HMGN2P46, PDK2, LOC148709, DAXX, METTL13, ECHDC2, ARHGDIA, NELFCD, RUVBL2, NT5C, SLC22A23, TRIM5, TCF7L1, ZDHHC4, SKIC2, THBS2, ZNF846, AQP5, TIGD1, BRMS1, ATP13A1, CERK, ADAM2, IMPDH2, SCRN1,
OTULIN, RTL10, OR11H1, UBN1, KIF19, MOCOS, CORO1C, FZD2, DEPDC5, ZNF438, TMEM186, NINJ1, HLA-A, RNF31, ROR1, TBL3, APOBEC3D, KLF17P1, SLC25A18, RPA2, MECP2, NUDT1, SRSF5, LINC01560, SFRP1,
SRPRA, RLBP1, DAG1, OPLAH, CD82, EPB41L2, LOC154761, PRDX6, DNAJC4, PPDPF, GAS1, FOXRED1, CCNB2, ARAP3, GRIN2C, STK17A, AAMDC, TEX261, SHMT1, LOC283588, IL17REL, TMEM223, DMRTA2, SETD7, TAGLN2,
HOMER3, SLC35F6, MXD3, GPX3, TP53I13, CD40, LMF2, PRPSAP1, OR2A9P, CFI, CRB2, FCRL5, EDF1, SAPCD2, EFS, NLRX1, OXA1L, PATZ1, EGF, EIF3F, CASKIN2, EIF3D, CCL19, CMTR1, RHPN2,
SLC75A1, C1orf159, P3H4, CENPO, FAM120C, HGD, UBE2R2, TIFAB, JPT2, THYN1, ZHX3, DYNC2I2, EPHB4, RIPK3, HMGCL, TTLL4, NFKBIB, CFAP20, ZNRF3, MRPL53, GPT2, PEF1, RIC8A, AMOTL2, FKBP15,
NCLN, LCNL1, HGF, OR7E24, LOXL4, HNRNPA1P12, HNRNPK, C1RL, TGIF2, TBXAS1, LDOC1, ANP32BP1, ZNF732, MAGEA9, OGFOD2, GATAD2A, OXSR1, AK2, PLSCR3, PRELP, CDK11B, SLC26A1, TAF7L, ZFPL1, TCTN3,
RNASEH2C, OR2A20P, ANP32B, SLC35D2, NDUFS7, GTF2IP1, PHF21A, PSEN1, HIGD2A, KPNA2, ARAF, GALNT16, ZCCHC3, HSF1, ZNF462, AXDND1, MED20, BUD23, TMPRSS5, RPL38, IFITM2, PTPRM, SEPHS1P4, PHF21B, ROM1,
ISCA2, RAB34, GRWD1, MTX1, C16orf95, SNRNP200, RNASEK, KLF13, WDR76, AKAP3, PGM1, CCDC134, UBE4B, STBD1, PHYKPL, ADD1, PRR11, FOXM1, AEBP1, NYNRIN, ETHE1, TRIM28, LAMP1, CDCA4, SHARPIN,
AARS1, NADK, CCDC8, DDX11L2, USP30, LITAF, CDKN2C, RBM12, CIB1, NEDD4L, OR1D5, NUTM2F, SELENOO, LOC440181, TOP3A, SF3B5, POFUT4, WDR46, ACOT9, P3H1, IK

Low expression (315):
PTEN USP15 NDUFA5 ZNF415 ABCA5 ODF2L ECHDC1 WDR44 TMEM64 ATG5 CHORDC1 SUB1 PERP NUCB2 SMARCA1 ORC4 CDKL2 EIF3J FBXO15 MRTFB FAM133A GCLC ANKRA2 WWC2 ZDHHC21
ZNF596 TBC1D32 MORN2 MRPS33 BBS12 SETDB2 CFAP36 EML5 COXFA4 RABEP1 DYNLT2B CAPRIN2 SCRN3 ACBD3 DYNC2H1 RWDD3 LYRM7 VPS29 CDC37L1 TRMT1L NAP1L3 SLC25A51P1 PPP3CB FERRY3 GHITM
ZFP2 DENND10 SRSF12 ZC3H12B TAX1BP1 FAABTP PPCS PRRG1 ARMCX5 RWDD4 PPP1R2B COX16 CCDC186 RNMT LARP1B SLC66A3 GGNBP2 VAPA FMN2 DNAJC3-DT TSC22D2 NORAD NDUFAF4 MOB4 EXOC1
BORCS7 LRRC49 PPM1E TRAPPC10 KLHL3 PRKAB2 ZNF329 PAQR3 RPF2 SLC25A36 SLITRK3 SMC6 RALA AMN1 BLOC1S6 EFCAB7 CHURC1 PANK3 CUL5 SLC35A1 NDFIP2 XKR6 CISD1 POLR1F TM9SF3
HCFC2 USP25 ERCC4 AGTPBP1 SLC2A13 ZNF271P SLC17A5 GPATCH11 GPLD1 SNX14 ACSL4 ACSL3 UBR3 FAM161A CLDN22 SCFD1 CYRIB IFIT5 REV3L ENPP5 CCDC181 ERCC8 CFAP97 TLCD4 PDS5B
USP32P2 SMKR1 SIRT5 FAM229B MAP2K4 AASDHPPT LIG4 MIMS1 PARD6B TXNDC9 JAK2 RWDD2B PCSK2 ESCO1 CNOT6L ARL6 TDRD7 KCMF1 DNM1L EXOC8 TMEM170B SMG1P2 PAK1IP1 MYLIP FAM135A
COX6C SMIM13 MAP9 AMZ2P1 SLIRP COPS2 AGL C8orf48 NT5DC3 EFR3A CHMP5 TMED8 ARLN ARMC10P1 TMOD2 ASNSD1 NECTIN3 ZBTB21 ZFAND1 PPP1R2 GABRG1 ZYG11B KCNJ14 RGS2 FCRLB
KIAA0232 SPAG1 STEAP2 CLDN12 DPY19L2P3 CCNC TTC33 HPF1 CDKL3 RAP1B CERT1 FBXW7 N4BP2L2 RB1CC1 TRUB1 DOP1A YTHDC2 SMG1P5 GLT8D2 ADAMDEC1 C2orf69 DEMA1 ANO5 GUCY1B1 CCZ1B
NFAT5 HIGD1A LOC389705 KCNA4 RFK ZNF396 ATP5MG CACYBP CUL3 FAM13C ABHD10 CCDC148 CLTC LINC01140 FAM169A DIRAS3 DACH2 NECAB1 SNX4 FAM13B PRKAR2B CHMP2B AP3S1 PTS WWP1
ITPR1 TMEM200A CDC40 BIRC2 SCAMP1 SRP19 RFX7 ESRRG RELCH EEF1E1 CCP110 ABHD17C GCC2 TRAPPC6B SERINC1 COPS4 TBCA CELF4 MRPL1 CPNE8 PPP3CA OSCP1 ATP5MK CADPS ZNF613
ZFP69 SMR3A AMD1 CPEB2 CIBAR1 TRAPPC13 SCOC DNAJB14 OPA1 MST1 SLC9A6 FLT3 DORIP1 MRPL32 BMAL2 CACNB2 TUSC3 GALNT1 ACTL9 NAV3 NAP1L2 NCOA7 RAB22A UGCG RAB18
TRIM2 CCDC90B TXN GUF1 LOC441052 IL1RAP CAMTA1 TRAM1L1 LRRC56 PPFIBP1 DDX1 LINC01278 TCEAL1 MDH1 MBLAC2 B3GALNT1 CXCL5 NME5 ANKRD20A11P RAB3A PCDH19 HENMT1 CCDC30 LINC03124 PCDHA8
UBE2W MICU3 MTIF3 C11orf71 LOC100289361 LIN7C DNAL1 CACNB4 SPRR2G EID3 DMXL2 PCSK5 BLOC1S2 HLF CAPN7
